# mitochondrial RNA metabolic process (GO:0000959)

Organism: Danio rerio
Source: FishEnrichr library GO Biological Process 2018
Set type: genes annotated to a Gene Ontology biological process

Genes (10):
- elac2 (elaC ribonuclease Z 2)
- mrpl12 (mitochondrial ribosomal protein L12)
- mterf1 (mitochondrial transcription termination factor 1)
- mterf2 (mitochondrial transcription termination factor 2)
- mterf3 (mitochondrial transcription termination factor 3)
- polrmt (polymerase (RNA) mitochondrial (DNA directed))
- si:dkeyp-94h10
- supv3l1 (SUV3-like helicase)
- tefm (transcription elongation factor, mitochondrial)
- tfb2m (transcription factor B2, mitochondrial)
